Conserved in at least 5 species
Homo sapiens, miEAA, miRBase Conserved miRNAs 5 organisms mature

microRNAs (427):
hsa-miR-582-5p, hsa-miR-185-5p, hsa-miR-181c-5p, hsa-miR-106a-5p, hsa-miR-222-3p, hsa-miR-656-5p, hsa-miR-133b, hsa-miR-876-5p, hsa-miR-302d-3p, hsa-miR-29b-3p, hsa-miR-125a-3p, hsa-miR-154-5p, hsa-miR-7-5p, hsa-miR-215-5p, hsa-miR-542-3p, hsa-miR-148a-5p, hsa-miR-1306-5p, hsa-miR-152-3p, hsa-miR-507, hsa-miR-877-5p, hsa-miR-148a-3p, hsa-miR-376c-3p, hsa-miR-484, hsa-miR-29a-5p, hsa-miR-221-3p,
hsa-miR-346, hsa-miR-190a-5p, hsa-miR-874-5p, hsa-miR-328-3p, hsa-miR-26a-2-3p, hsa-miR-124-5p, hsa-miR-223-3p, hsa-miR-30e-3p, hsa-miR-708-5p, hsa-miR-487b-5p, hsa-miR-653-5p, hsa-miR-433-3p, hsa-miR-339-3p, hsa-miR-361-5p, hsa-miR-10b-3p, hsa-miR-139-3p, hsa-miR-144-3p, hsa-miR-1251-3p, hsa-miR-200b-3p, hsa-miR-140-5p, hsa-miR-1179, hsa-miR-485-3p, hsa-miR-502-5p, hsa-miR-379-5p, hsa-miR-502-3p,
hsa-miR-519a-3p, hsa-miR-219a-2-3p, hsa-miR-1282, hsa-miR-874-3p, hsa-let-7d-3p, hsa-miR-181b-3p, hsa-miR-450a-5p, hsa-miR-590-5p, hsa-miR-192-3p, hsa-miR-190a-3p, hsa-miR-767-5p, hsa-miR-106b-3p, hsa-miR-200a-3p, hsa-miR-377-3p, hsa-miR-23b-5p, hsa-miR-495-5p, hsa-miR-147b-3p, hsa-miR-615-5p, hsa-miR-154-3p, hsa-miR-200a-5p, hsa-miR-1264, hsa-miR-296-5p, hsa-miR-513b-5p, hsa-miR-296-3p, hsa-miR-1-3p,
hsa-miR-29a-3p, hsa-miR-18b-5p, hsa-miR-409-3p, hsa-miR-122-3p, hsa-miR-433-5p, hsa-miR-423-3p, hsa-miR-204-5p, hsa-miR-186-5p, hsa-miR-376b-3p, hsa-miR-1296-5p, hsa-miR-454-3p, hsa-miR-30b-3p, hsa-miR-126-3p, hsa-miR-331-3p, hsa-miR-134-5p, hsa-miR-193b-3p, hsa-miR-133a-5p, hsa-miR-26a-1-3p, hsa-miR-487a-5p, hsa-miR-138-5p, hsa-miR-490-3p, hsa-miR-652-3p, hsa-miR-7-1-3p, hsa-miR-299-5p, hsa-miR-496,
hsa-miR-132-3p, hsa-miR-382-5p, hsa-miR-363-5p, hsa-miR-551a, hsa-miR-191-5p, hsa-miR-378a-3p, hsa-miR-491-3p, hsa-miR-335-5p, hsa-miR-187-3p, hsa-miR-184, hsa-miR-10b-5p, hsa-miR-135a-5p, hsa-miR-130b-3p, hsa-miR-33b-5p, hsa-miR-452-5p, hsa-miR-129-2-3p, hsa-miR-541-5p, hsa-miR-363-3p, hsa-miR-135b-5p, hsa-miR-217-5p, hsa-miR-499a-5p, hsa-let-7c-3p, hsa-miR-381-3p, hsa-miR-302b-3p, hsa-miR-378a-5p,
hsa-let-7g-3p, hsa-miR-370-3p, hsa-miR-16-5p, hsa-miR-141-3p, hsa-miR-188-3p, hsa-miR-369-3p, hsa-miR-212-5p, hsa-miR-143-3p, hsa-miR-411-5p, hsa-miR-543, hsa-miR-759, hsa-miR-139-5p, hsa-miR-193b-5p, hsa-miR-761, hsa-miR-105-5p, hsa-miR-410-5p, hsa-miR-302a-5p, hsa-miR-1302, hsa-let-7f-2-3p, hsa-miR-133a-3p, hsa-miR-362-3p, hsa-miR-491-5p, hsa-miR-592, hsa-miR-362-5p, hsa-miR-22-3p,
hsa-miR-34a-5p, hsa-miR-30a-3p, hsa-miR-1197, hsa-miR-146a-5p, hsa-miR-10a-3p, hsa-miR-218-2-3p, hsa-miR-153-5p, hsa-miR-24-3p, hsa-miR-197-3p, hsa-miR-301a-5p, hsa-miR-27b-3p, hsa-miR-374a-3p, hsa-miR-192-5p, hsa-miR-425-5p, hsa-miR-219a-1-3p, hsa-miR-28-3p, hsa-miR-99a-3p, hsa-miR-522-3p, hsa-miR-423-5p, hsa-miR-30d-3p, hsa-miR-365a-3p, hsa-miR-598-3p, hsa-miR-495-3p, hsa-miR-186-3p, hsa-miR-503-5p,
hsa-miR-449a, hsa-miR-1249-3p, hsa-miR-628-5p, hsa-miR-1251-5p, hsa-miR-125b-5p, hsa-miR-125b-1-3p, hsa-miR-487b-3p, hsa-miR-1306-3p, hsa-miR-19b-3p, hsa-miR-126-5p, hsa-miR-27b-5p, hsa-miR-506-3p, hsa-miR-29c-3p, hsa-miR-130a-3p, hsa-miR-455-3p, hsa-miR-99b-5p, hsa-miR-504-5p, hsa-miR-15b-5p, hsa-miR-32-5p, hsa-miR-199a-3p, hsa-miR-10a-5p, hsa-miR-23a-5p, hsa-miR-758-3p, hsa-miR-20a-5p, hsa-miR-383-5p,
hsa-miR-210-3p, hsa-miR-100-5p, hsa-miR-193a-5p, hsa-miR-21-5p, hsa-miR-582-3p, hsa-miR-127-3p, hsa-miR-203a-3p, hsa-miR-331-5p, hsa-miR-493-5p, hsa-miR-196b-5p, hsa-miR-324-5p, hsa-miR-802, hsa-miR-18a-5p, hsa-miR-374b-5p, hsa-miR-375-5p, hsa-miR-320a-3p, hsa-miR-486-3p, hsa-miR-200c-3p, hsa-miR-889-5p, hsa-miR-149-5p, hsa-miR-92a-3p, hsa-miR-30c-5p, hsa-miR-655-3p, hsa-miR-1307-5p, hsa-let-7e-3p,
hsa-miR-3120-3p, hsa-miR-195-5p, hsa-miR-124-3p, hsa-miR-103a-3p, hsa-miR-130a-5p, hsa-miR-199b-3p, hsa-miR-147a, hsa-miR-326, hsa-miR-342-3p, hsa-miR-885-5p, hsa-miR-101-3p, hsa-miR-181d-5p, hsa-miR-155-5p, hsa-miR-302a-3p, hsa-let-7a-3p, hsa-miR-23b-3p, hsa-miR-30a-5p, hsa-miR-33a-5p, hsa-miR-885-3p, hsa-miR-1277-3p, hsa-miR-338-3p, hsa-miR-129-5p, hsa-miR-660-5p, hsa-miR-497-5p, hsa-miR-551b-3p,
hsa-miR-34c-5p, hsa-miR-339-5p, hsa-miR-448, hsa-miR-132-5p, hsa-let-7f-1-3p, hsa-miR-93-5p, hsa-miR-365a-5p, hsa-miR-301b-3p, hsa-miR-574-3p, hsa-let-7g-5p, hsa-miR-889-3p, hsa-miR-302c-3p, hsa-miR-367-3p, hsa-miR-202-5p, hsa-miR-152-5p, hsa-miR-3613-5p, hsa-let-7c-5p, hsa-miR-450b-5p, hsa-miR-382-3p, hsa-miR-487a-3p, hsa-miR-499a-3p, hsa-miR-490-5p, hsa-miR-769-5p, hsa-miR-330-3p, hsa-miR-182-5p,
hsa-miR-489-3p, hsa-miR-17-5p, hsa-miR-29b-1-5p, hsa-miR-122-5p, hsa-miR-190b-5p, hsa-miR-455-5p, hsa-miR-15a-5p, hsa-miR-424-3p, hsa-miR-539-5p, hsa-miR-15a-3p, hsa-miR-206, hsa-miR-200b-5p, hsa-miR-196a-5p, hsa-miR-107, hsa-miR-95-3p, hsa-miR-493-3p, hsa-miR-182-3p, hsa-miR-92b-3p, hsa-miR-17-3p, hsa-miR-208a-3p, hsa-miR-542-5p, hsa-miR-27a-3p, hsa-miR-153-3p, hsa-miR-654-3p, hsa-miR-532-3p,
hsa-miR-590-3p, hsa-miR-142-3p, hsa-miR-412-5p, hsa-miR-194-5p, hsa-miR-136-5p, hsa-miR-144-5p, hsa-let-7a-2-3p, hsa-miR-204-3p, hsa-let-7f-5p, hsa-miR-219a-5p, hsa-miR-494-3p, hsa-miR-374a-5p, hsa-miR-9-5p, hsa-miR-26a-5p, hsa-miR-23a-3p, hsa-miR-98-5p, hsa-miR-208b-3p, hsa-miR-27a-5p, hsa-miR-181a-3p, hsa-miR-135b-3p, hsa-miR-30d-5p, hsa-miR-20b-5p, hsa-miR-19b-1-5p, hsa-miR-377-5p, hsa-miR-214-3p,
hsa-miR-873-5p, hsa-miR-150-5p, hsa-miR-214-5p, hsa-miR-568, hsa-miR-367-5p, hsa-miR-671-5p, hsa-miR-760, hsa-miR-323a-3p, hsa-miR-421, hsa-let-7b-5p, hsa-miR-199b-5p, hsa-miR-486-5p, hsa-miR-323b-5p, hsa-miR-30e-5p, hsa-let-7a-5p, hsa-miR-656-3p, hsa-miR-671-3p, hsa-miR-96-5p, hsa-miR-376a-3p, hsa-miR-26b-5p, hsa-miR-330-5p, hsa-miR-151a-5p, hsa-miR-148b-3p, hsa-miR-505-3p, hsa-miR-875-5p,
hsa-miR-181a-5p, hsa-miR-15b-3p, hsa-miR-193a-3p, hsa-miR-744-5p, hsa-miR-375-3p, hsa-miR-615-3p, hsa-let-7b-3p, hsa-miR-329-3p, hsa-miR-1307-3p, hsa-let-7i-5p, hsa-miR-140-3p, hsa-miR-181b-5p, hsa-miR-431-5p, hsa-miR-145-5p, hsa-miR-338-5p, hsa-miR-183-5p, hsa-miR-432-5p, hsa-miR-532-5p, hsa-miR-28-5p, hsa-miR-22-5p, hsa-miR-218-5p, hsa-miR-142-5p, hsa-miR-137-3p, hsa-miR-135a-2-3p, hsa-miR-1298-5p,
hsa-miR-301a-3p, hsa-miR-424-5p, hsa-miR-100-3p, hsa-miR-335-3p, hsa-miR-500a-5p, hsa-miR-935, hsa-miR-544a, hsa-miR-9-3p, hsa-miR-103a-1-5p, hsa-miR-129-1-3p, hsa-miR-128-2-5p, hsa-miR-30b-5p, hsa-miR-410-3p, hsa-miR-216a-5p, hsa-miR-34c-3p, hsa-miR-340-5p, hsa-miR-99b-3p, hsa-let-7d-5p, hsa-miR-137-5p, hsa-miR-369-5p, hsa-miR-30c-2-3p, hsa-miR-208a-5p, hsa-miR-365b-3p, hsa-miR-103a-2-5p, hsa-miR-106b-5p,
hsa-miR-451a, hsa-miR-1185-5p, hsa-miR-1271-5p, hsa-let-7e-5p, hsa-miR-323a-5p, hsa-miR-1247-5p, hsa-miR-449b-5p, hsa-miR-145-3p, hsa-miR-485-5p, hsa-miR-99a-5p, hsa-miR-188-5p, hsa-miR-136-3p, hsa-miR-128-3p, hsa-let-7i-3p, hsa-miR-205-5p, hsa-miR-599, hsa-miR-488-3p, hsa-miR-19a-3p, hsa-miR-199a-5p, hsa-miR-409-5p, hsa-miR-151a-3p, hsa-miR-25-3p, hsa-miR-497-3p, hsa-miR-216b-5p, hsa-miR-125a-5p,
hsa-miR-30c-1-3p, hsa-miR-128-1-5p
